Relations of Homo sapiens NR4A2 in curated interaction databases, through Pathway Commons

NR4A2 interacts with ANP32E (IntAct) [PMID 20195357]; APP (IntAct) [PMID 32814053]; BAZ1B (IntAct/BioGRID) [PMID 20195357]; CDKN1C (HPRD) [PMID 14671317]; CDKN2D (IntAct/BioGRID) [PMID 25416956, 31515488, 32296183]; CISD1 (IntAct) [PMID 20195357]; COPS5 (BIND/BioGRID/HPRD) [PMID 15604093]; CREB1 (BIND) [PMID 15961999]; DSCR9 (IntAct) [PMID 35914814]; EIF3A (IntAct) [PMID 20195357]; ELAVL1 (BioGRID) [PMID 19322201]; FDX1 (IntAct) [PMID 20195357]; GTF2I (IntAct) [PMID 20195357]; IFNA5 (IntAct) [PMID 33179750]; IL20 (IntAct) [PMID 33179750]; MAPK1 (BioGRID) [PMID 17681692]; MAPK3 (BioGRID) [PMID 17681692]; NCOA1 (BioGRID) [PMID 21757690]; NCOR2 (BioGRID) [PMID 19144721]; NDUFS5 (IntAct) [PMID 20195357]; NEFM (IntAct) [PMID 20195357]; NR5A1 (IntAct) [PMID 22927646]; ODAD2 (IntAct/BioGRID) [PMID 32296183]; OPA1 (IntAct) [PMID 20195357]; PIAS4 (HPRD) [PMID 14559918].
NR4A2 interacts with PPARG (BioGRID) [PMID 11877444]; PPARGC1A (BioGRID) [PMID 21757690]; PRNP (BioGRID) [PMID 36543142]; RAN (IntAct) [PMID 20195357]; RPS6KA1 (HPRD) [PMID 16223362]; RUNX1 (BioGRID) [PMID 21468021]; RXRA (BIND/BioGRID/HPRD) [PMID 7705655, 7758108, 15604093]; RXRB (BIND/IntAct/BioGRID/HPRD) [PMID 7758108, 15604093, 20211142]; SFPQ (BioGRID) [PMID 19144721]; SIN3A (BioGRID) [PMID 19144721]; SMARCA2 (BioGRID) [PMID 17043312]; SMARCA4 (BioGRID) [PMID 17043312]; SUGP2 (IntAct) [PMID 20195357]; TCEAL5 (IntAct/BioGRID) [PMID 20195357]; VHL (HPRD) [PMID 18305400]; ZCCHC17 (IntAct) [PMID 20195357]; ZNF41 (IntAct) [PMID 20195357].